Organism: Homo sapiens
Source: Gene Ontology annotations
Aspect: biological process
Evidence codes: IDA direct assay; IEA electronic annotation; IGI genetic interaction; IMP mutant phenotype; ISS sequence or structural similarity

Genes annotated directly (7):
- MIR1-1 (microRNA 1-1): involved in, IGI with NR1H3 PMID:23499676
- CEACAM1 (CEA cell adhesion molecule 1): involved in, ISS
- MIR9-1 (microRNA 9-1): acts upstream of, IMP PMID:25592151
- APOE (apolipoprotein E): involved in, IDA (occurs in astrocyte) PMID:12042316
- MIR206 (microRNA 206): involved in, IGI with NR1H3 PMID:23499676
- ASXL3 (ASXL transcriptional regulator 3): involved in, IDA PMID:25450400
- GPER1 (G protein-coupled estrogen receptor 1): involved in, ISS; IEA

Further genes annotated to more specific terms (60):
BMP5 MIR342 MIR204 ERLIN2 UBR4 PDGFA FGF19 MIR185 GFI1 CYP7A1 BMP2 TMX1 SIRT1 SIK1 PDGFB CHLSN KLHL25 ANGPTL4 FBXW7 DKKL1 GGCX APOC3 ACADL SCAP FANCD2OS
PIBF1 PROX1 REST SPHK1 INSIG1 DCAF5 MARCHF6 BRCA1 WDTC1 PRMT3 ABCA2 MIR132 MIR766 MIR98 MIR33A ORMDL2 APOC1 MIR548P WNT4 ACADVL MIR30C1 SNAI1 DKK3 PRKAA1 KIF12
NR0B1 SNAI2 ORMDL3 NFKB1 TRIB3 LPIN1 COP1 ORMDL1 ERLIN1 AKR1C3

GO term: negative regulation of lipid biosynthetic process
Any process that stops, prevents, or reduces the frequency, rate or extent of the chemical reactions and pathways resulting in the formation of lipids.
Identifier: GO:0051055
Synonyms: down regulation of lipid biosynthetic process; down-regulation of lipid biosynthetic process; downregulation of lipid biosynthetic process; negative regulation of lipid anabolism; negative regulation of lipid biosynthesis; negative regulation of lipid formation
Parent terms: is a negative regulation of biosynthetic process; is a negative regulation of lipid metabolic process; is a regulation of lipid biosynthetic process
Regulates: negatively regulates lipid biosynthetic process
Child terms with annotated genes: negative regulation of triglyceride biosynthetic process (6); negative regulation of steroid biosynthetic process (28); negative regulation of fatty acid biosynthetic process (27); negative regulation of phospholipid biosynthetic process (5); negative regulation of sphingolipid biosynthetic process (6); negative regulation of retinoic acid biosynthetic process (2)
